# catecholamine metabolic process

Organism: Bos taurus
Source: Gene Ontology annotations
Aspect: biological process
Evidence codes: IBA biological aspect of ancestor; IEA electronic annotation

The chemical reactions and pathways involving any of a group of physiologically important biogenic amines that possess a catechol (3,4-dihydroxyphenyl) nucleus and are derivatives of 3,4-dihydroxyphenylethylamine.

Genes annotated directly (3):
- COMT (catechol-O-methyltransferase): involved in, IEA
- DBH (dopamine beta-hydroxylase): involved in, IEA
- DDC (dopa decarboxylase): involved in, IBA

Further genes annotated to more specific terms (8):
SLC1A1, PNMT, TOMT, TH, SULT1A1, INSM1, EDNRA, GATA3

Identifier: GO:0006584
Synonyms: catecholamine metabolism
Parent terms: is a biogenic amine metabolic process; is a catechol-containing compound metabolic process
Child terms with annotated genes: epinephrine metabolic process (2); norepinephrine metabolic process (5); dopamine metabolic process (7); catecholamine biosynthetic process (6); catecholamine catabolic process (4)
